Glucose
Homo sapiens, Harmonizome dataset dbGAP Gene-Trait Associations

An aldohexose used as a source of energy and metabolic intermediate. (Chemical Entities of Biological Interest Ontology, CHEBI_17234)

Set type: trait
Association: gene-trait associations curated from genetic association studies
Measurement: genetic association by data aggregation from genome-wide association and other genetic association studies

Genes (147):
- GCK (glucokinase)
- IKZF2 (IKAROS family zinc finger 2)
- ITPK1 (inositol-tetrakisphosphate 1-kinase)
- GALNTL6 (polypeptide N-acetylgalactosaminyltransferase like 6)
- ABCB11 (ATP binding cassette subfamily B member 11)
- CCDC88A (coiled-coil and HOOK domain protein 88A)
- PALLD (palladin, cytoskeletal associated protein)
- MTNR1B (melatonin receptor 1B)
- IL1RAPL1 (interleukin 1 receptor accessory protein like 1)
- ZNF286B (zinc finger protein 286B (pseudogene))
- TENM2 (teneurin transmembrane protein 2)
- ADGRL2 (adhesion G protein-coupled receptor L2)
- CTNNA2 (catenin alpha 2)
- SFPQ (splicing factor proline and glutamine rich)
- IGL (immunoglobulin lambda locus)
- MCF2 (MCF.2 cell line derived transforming sequence)
- G6PC2 (glucose-6-phosphatase catalytic subunit 2)
- MAP3K2 (mitogen-activated protein kinase kinase kinase 2)
- RNF8 (ring finger protein 8)
- UNC13C (unc-13 homolog C)
- CTIF (cap binding complex dependent translation initiation factor)
- KCNH5 (potassium voltage-gated channel subfamily H member 5)
- GABRB3 (gamma-aminobutyric acid type A receptor subunit beta3)
- NCSTN (nicastrin)
- NUCKS1 (nuclear casein kinase and cyclin dependent kinase substrate 1)
- DSG2 (desmoglein 2)
- HPS4 (HPS4 biogenesis of lysosomal organelles complex 3 subunit 2)
- SSU72 (SSU72 homolog, RNA polymerase II CTD phosphatase)
- SRGAP1 (SLIT-ROBO Rho GTPase activating protein 1)
- LARGE1 (LARGE xylosyl- and glucuronyltransferase 1)
- TMEM132D (transmembrane protein 132D)
- PDE8A (phosphodiesterase 8A)
- TENM4 (teneurin transmembrane protein 4)
- MAGI3 (membrane associated guanylate kinase, WW and PDZ domain containing 3)
- SDK2 (sidekick cell adhesion molecule 2)
- HTR7 (5-hydroxytryptamine receptor 7)
- RGS7 (regulator of G protein signaling 7)
- TFIP11 (tuftelin interacting protein 11)
- CREG2 (cellular repressor of E1A stimulated genes 2)
- NTM (neurotrimin)
- SLC24A3 (solute carrier family 24 member 3)
- CLIP4 (CAP-Gly domain containing linker protein family member 4)
- PRLR (prolactin receptor)
- CNTN4 (contactin 4)
- KIF16B (kinesin family member 16B)
- BCL2 (BCL2 apoptosis regulator)
- PDE6C (phosphodiesterase 6C)
- RYR3 (ryanodine receptor 3)
- ANO2 (anoctamin 2)
- MAN2A1 (mannosidase alpha class 2A member 1)
- MAN1A1 (mannosidase alpha class 1A member 1)
- SEMA5A (semaphorin 5A)
- ARHGAP42 (Rho GTPase activating protein 42)
- MARCHF1 (membrane associated ring-CH-type finger 1)
- PDZD2 (PDZ domain containing 2)
- KCNJ6 (potassium inwardly rectifying channel subfamily J member 6)
- USH2A (usherin)
- ATRNL1 (attractin like 1)
- PGPEP1L (pyroglutamyl-peptidase I like)
- VKORC1L1 (vitamin K epoxide reductase complex subunit 1L1)
- CCDC33 (coiled-coil domain containing 33)
- SIRAL2 (SIR2 antiphage like 2)
- PANX1 (pannexin 1)
- NAALADL2 (N-acetylated alpha-linked acidic dipeptidase like 2)
- USP45 (ubiquitin specific peptidase 45)
- TTC23L (tetratricopeptide repeat domain 23 like)
- GPM6A (glycoprotein M6A)
- PLEKHA2 (pleckstrin homology domain containing A2)
- NETO1 (neuropilin and tolloid like 1)
- KCNJ15 (potassium inwardly rectifying channel subfamily J member 15)
- TRA (T cell receptor alpha locus)
- MICU3 (mitochondrial calcium uptake 3)
- SV2B (synaptic vesicle glycoprotein 2B)
- XPNPEP3 (X-prolyl aminopeptidase 3)
- DNAJB7 (DnaJ heat shock protein family (Hsp40) member B7)
- CBFA2T3 (CBFA2/RUNX1 partner transcriptional co-repressor 3)
- FGD3 (FYVE, RhoGEF and PH domain containing 3)
- COL19A1 (collagen type XIX alpha 1 chain)
- ACER2 (alkaline ceramidase 2)
- TAFA4 (TAFA chemokine like family member 4)
- ZBTB16 (zinc finger and BTB domain containing 16)
- HS2ST1 (heparan sulfate 2-O-sulfotransferase 1)
- CYRIB (CYFIP related Rac1 interactor B)
- GPC5 (glypican 5)
- ODF1 (outer dense fiber of sperm tails 1)
- ERG (ETS transcription factor ERG)
- ERC2 (ELKS/RAB6-interacting/CAST family member 2)
- MITF (melanocyte inducing transcription factor)
- TNFRSF21 (TNF receptor superfamily member 21)
- TXNRD1 (thioredoxin reductase 1)
- MIDN (midnolin)
- SNTB1 (syntrophin beta 1)
- RIMS2 (regulating synaptic membrane exocytosis 2)
- UNC5C (unc-5 netrin receptor C)
- ANKRD53 (ankyrin repeat domain 53)
- APOLD1 (apolipoprotein L domain containing 1)
- RNF149 (ring finger protein 149)
- KCTD19 (potassium channel tetramerization domain containing 19)
- PLEKHG4 (pleckstrin homology and RhoGEF domain containing G4)
- OSBPL3 (oxysterol binding protein like 3)
- ASTN2 (astrotactin 2)
- RPP30 (ribonuclease P/MRP subunit p30)
- ACACB (acetyl-CoA carboxylase beta)
- SLC6A6 (solute carrier family 6 member 6)
- ABI3BP (ABI family member 3 binding protein)
- SAMD3 (sterile alpha motif domain containing 3)
- ITPR3 (inositol 1,4,5-trisphosphate receptor type 3)
- SYN3 (synapsin III)
- WDFY4 (WDFY family member 4)
- TMEM100 (transmembrane protein 100)
- SLC9A9 (solute carrier family 9 member A9)
- TBC1D15 (TBC1 domain family member 15)
- LRRC36 (leucine rich repeat containing 36)
- MED11 (mediator complex subunit 11)
- CXCL16 (C-X-C motif chemokine ligand 16)
- EDIL3 (EGF like and discoidin domains 3)
- SACK1H (scaffolding CK1 anchoring protein H)
- SLC13A1 (solute carrier family 13 member 1)
- NRG3 (neuregulin 3)
- PLIN3 (perilipin 3)
- PHACTR2 (phosphatase and actin regulator 2)
- SNX10 (sorting nexin 10)
- TMEM108 (transmembrane protein 108)
- SAP30L (SAP30 like)
- PDE1C (phosphodiesterase 1C)
- GRIN2B (glutamate ionotropic receptor NMDA type subunit 2B)
- CDH20 (cadherin 20)
- MOB3A (MOB kinase activator 3A)
- PYHIN1 (pyrin and HIN domain family member 1)
- DTD1 (D-aminoacyl-tRNA deacylase 1)
- TAFA1 (TAFA chemokine like family member 1)
- TTLL11 (tubulin tyrosine ligase like 11)
- SH3BGR (SH3 domain binding glutamate rich protein)
- FAM20A (FAM20A golgi associated secretory pathway pseudokinase)
- ANKRD40CL (ANKRD40 C-terminal like)
- KDM3A (lysine demethylase 3A)
- NCKAP5 (NCK associated protein 5)
- DLG2 (discs large MAGUK scaffold protein 2)
- MRPS18A (mitochondrial ribosomal protein S18A)
- PDE11A (phosphodiesterase 11A)
- PTPRG (protein tyrosine phosphatase receptor type G)
- COBL (cordon-bleu WH2 repeat protein)
- TSPAN18 (tetraspanin 18)
- ATP10A (ATPase phospholipid transporting 10A (putative))
- KCNMA1 (potassium calcium-activated channel subfamily M alpha 1)
- LILRB4 (leukocyte immunoglobulin like receptor B4)
- SRGAP3 (SLIT-ROBO Rho GTPase activating protein 3)
